Cell type: Mural cells, Brain
Species: Homo sapiens
Database: singleCellBase
Papers: Single-Cell Analyses Identify Brain Mural Cells Expressing CD19 as Potential Off-Tumor Targets for CAR-T Immunotherapies
Tissue: Brain

Markers, PMID 32961131 (6):
CD19 CD248 CSPG4 FOXF2 PDGFRB RGS5
